carbamoyl-phosphate synthase (ammonia) activity
Sus scrofa, Gene Ontology annotations

Catalysis of the reaction: 2 ATP + hydrogencarbonate + NH4+ = 2 ADP + carbamoyl phosphate + 2 H+ + phosphate.

Identifier: GO:0004087
Synonyms: carbamoyl phosphate synthase (ammonia) activity
Parent terms: is a ligase activity, forming carbon-nitrogen bonds
Aspect: molecular function
Evidence codes: IBA biological aspect of ancestor; IEA electronic annotation

Genes annotated directly (2):
- CAD (carbamoyl-phosphate synthetase 2, aspartate transcarbamylase, and dihydroorotase): enables, IEA
- CPS1 (carbamoyl-phosphate synthase 1): enables, IEA; IBA
